Organism: Bos taurus
Source: Gene Ontology annotations
Aspect: biological process
Evidence codes: IBA biological aspect of ancestor; IEA electronic annotation; ISS sequence or structural similarity

Genes annotated directly (2):
- APOE (apolipoprotein E): involved in, IEA; ISS
- APOC2 (apolipoprotein C2): involved in, IBA

GO term: chylomicron remnant clearance
The process in which a chylomicron remnant is removed from the blood via receptor-mediated endocytosis into liver cells and its constituent parts degraded.
Identifier: GO:0034382
Parent terms: is a triglyceride-rich lipoprotein particle clearance
